# Fluoxetine Metabolism Pathway

Organism: Homo sapiens
Source: SMPDB, Enrichment Map gene sets

Genes (6):
CYP2C19 CYP2C9 CYP2D6 CYP3A4 CYP3A5 SLC6A4

Identifier: SMP0000646
